Organism: Canis lupus familiaris
Source: Gene Ontology annotations
Aspect: molecular function
Evidence codes: IBA biological aspect of ancestor; IEA electronic annotation

Genes annotated directly (4):
- A0A8I3NAJ9: enables, IBA
- AK3: enables, IEA; IBA
- AK4: enables, IEA
- LOC102157398 (GTP:AMP phosphotransferase AK3, mitochondrial-like): enables, IEA; IBA

GO term: nucleoside triphosphate adenylate kinase activity
Catalysis of the reaction: nucleoside triphosphate + AMP = nucleoside diphosphate + ADP.
Identifier: GO:0046899
Synonyms: nucleoside triphosphate-adenosine monophosphate transphosphorylase activity; nucleoside-triphosphate-adenylate kinase activity
Parent terms: is a phosphotransferase activity, phosphate group as acceptor; is a nucleobase-containing compound kinase activity
